adenine metabolic process (GO:0046083)
Mus musculus, miEAA, GO Annotations indirect mature

microRNAs (3):
mmu-miR-19b-3p, mmu-miR-24-3p, mmu-miR-301b-3p
